MHC class II protein complex binding
Homo sapiens, miEAA, miRPathDB GO Molecular function mature

microRNAs (10):
hsa-miR-200c-5p, hsa-miR-3144-5p, hsa-miR-324-3p, hsa-miR-423-5p, hsa-miR-4652-5p, hsa-miR-4741, hsa-miR-484, hsa-miR-550a-3p, hsa-miR-6732-5p, hsa-miR-6810-5p
